Gene set: PMC3515772-11481 2012 9409 MOESM1 ESM.xls-HAND Vs AD Vs MS-Down-regulated Genes In HAND AD And MS
Species: Homo sapiens
Database: Enrichr library Rummagene signatures
Study: PMC3515772
Set type: gene sets mined from supplementary tables of open-access papers
Resource: https://rummagene.com/

Labelled down (22):
CACNA2D3, CADPS2, CAMK2G, CBLN2, CUX2, CX3CR1, DPP6, GABRG2, GPM6A, HBB, HBD, LZTS1, NAP1L3, NAP1L5, NEFH, RAB40A, RAB40AL, RAB40B, RPH3A, SSX2IP, UBE3A, UNC5D
